Gene list: 19261849-TableS5
Species: Homo sapiens
Database: Harmonizome dataset GeneSigDB Published Gene Signatures
Study: PMID:19261849
Link: http://genesigdb.org/genesigdb/signaturedetail.jsp?signatureId=19261849-TableS5
Set type: PubMedID
Association: gene-PubMedID associations by PubMedID of publication reporting gene signature
Measurement: association by data aggregation

Genes (7):
- AURKA (aurora kinase A)
- CCNE1 (cyclin E1)
- EGFR (epidermal growth factor receptor)
- ERBB2 (erb-b2 receptor tyrosine kinase 2)
- KRAS (KRas proto-oncogene, GTPase)
- MYC (MYC proto-oncogene, bHLH transcription factor)
- PIK3CA (phosphatidylinositol-4,5-bisphosphate 3-kinase catalytic subunit alpha)
